Organism: Homo sapiens
Source: Harmonizome dataset CTD Gene-Chemical Interactions
Set type: chemical
Association: gene-chemical associations by manual literature curation
Measurement: association by literature curation

Genes (11):
BMP2 BMP4 BMP6 BMP7 FSHB NOG SSTR1 SSTR2 SSTR3 SSTR4 SSTR5

Gene list: pasireotide
Link: http://ctdbase.org/detail.go?type=chem&acc=C517782
